Ino80d
Mus musculus, miEAA, miRTarBase mature

microRNAs (10):
mmu-miR-1192, mmu-miR-190a-5p, mmu-miR-223-3p, mmu-miR-340-5p, mmu-miR-342-3p, mmu-miR-377-3p, mmu-miR-3965, mmu-miR-425-5p, mmu-miR-495-3p, mmu-miR-5106
